Organism: Caenorhabditis elegans
Source: WormEnrichr library GO Biological Process AutoRIF
Set type: genes linked to the term through PubMed papers that mention both

Genes (96):
- aat-6 (Amino acid transporter protein 6)
- anoh-1 (Anoctamin)
- anoh-2 (Anoctamin)
- apl-1 (Amyloid-beta-like protein)
- arf-6 (ADP-ribosylation factor 6)
- calf-1 (CAlcium channel Localization Factor)
- casy-1 (Calsyntenin C-terminal domain-containing protein;Secreted calsyntenin-1)
- catp-5 (Cation-transporting ATPase;Cation-transporting ATPase catp-5)
- catp-6 (Cation-transporting ATPase 13A3;Cation-transporting P-type ATPase N-terminal domain-containing protein;putative cation-transporting ATPase catp-6)
- catp-7 (Cation-transporting ATPase)
- cav-2 (Caveolin-2)
- cccp-1 (CARD domain-containing protein)
- ced-1 (Cell death abnormality protein 1)
- ced-8 (Cell death abnormality protein 8)
- ceh-34 (Homeobox protein ceh-34)
- cha-1 (Choline O-acetyltransferase)
- chup-1 (Cholesterol uptake protein 1)
- cil-7 (CILiary localization)
- clic-1 (Clathrin light chain)
- cup-5 (Polycystin cation channel PKD1/PKD2 domain-containing protein)
- cwp-5 (Coexpressed With Polycystins)
- daf-12 (Nuclear hormone receptor HR3;Nuclear hormone receptor family member daf-12)
- daf-16 (Forkhead box protein O)
- daf-36 (Cholesterol 7-desaturase)
- daf-4 (Cell surface receptor daf-4;Serine/threonine-protein kinase receptor;receptor protein serine/threonine kinase)
- dma-1 (LRRCT domain-containing protein)
- dyf-11 (TRAF3-interacting protein 1)
- dyn-1 (Dynamin)
- dys-1 (Dystrophin;Dystrophin-1)
- eva-1 (Protein eva-1;SUEL-type lectin domain-containing protein)
- eya-1 (Protein phosphatase eya-1)
- F46C5.9 (WD_REPEATS_REGION domain-containing protein)
- gcy-14 (Receptor-type guanylate cyclase gcy-14)
- gcy-18 (Receptor-type guanylate cyclase gcy-18)
- gcy-23 (Receptor-type guanylate cyclase gcy-23)
- gcy-8 (Receptor-type guanylate cyclase gcy-8)
- hgrs-1 (Hepatocyte growth factor-regulated tyrosine kinase substrate)
- hid-1 (Protein HID1)
- ina-1 (Integrin alpha ina-1)
- jamp-1 (JNK1/MAPK8-associated membrane protein homolog)
- kvs-4 (BTB domain-containing protein;putative voltage-gated potassium channel subunit kvs-4)
- lbp-8 (Fatty acid-binding protein homolog 8)
- lev-10 (CUB domain-containing protein)
- lev-9 (Protein lev-9)
- lig-4 (DNA ligase IV)
- lin-18 (Inactive tyrosine-protein kinase RYK)
- lmp-1 (LAMP family protein lmp-1)
- lov-1 (Location of vulva defective 1)
- madd-3 (Protein kinase domain-containing protein;putative dual specificity protein kinase madd-3)
- madd-4 (Protein madd-4)
- mes-1 (Protein mes-1)
- mgl-3 (G-protein coupled receptors family 3 profile domain-containing protein)
- moa-1 (WSN domain-containing protein)
- moa-2 (Protein moa-2)
- nab-1 (Neurabin-1)
- ndg-4 (Nose resistant-to-fluoxetine protein N-terminal domain-containing protein)
- nhr-80 (Nuclear hormone receptor family member nhr-80)
- nrf-5 (Nose resistant to fluoxetine protein 5)
- nrf-6 (Nose resistant to fluoxetine protein 6)
- nrfl-1 (Na(+)/H(+) exchange regulatory cofactor-like protein nrfl-1)
- odr-10 (Serpentine receptor class r-10)
- oig-4 (Immunoglobulin domain-containing protein oig-4)
- rab-10 (Ras-related protein Rab-10)
- rab-5 (small monomeric GTPase)
- rab-7 (Ras-related protein Rab-7a)
- ric-19 (Resistance to inhibitors of cholinesterase protein 19)
- rme-1 (Dynamin-type G domain-containing protein)
- rme-8 (J domain-containing protein)
- rnf-1 (RING-type domain-containing protein)
- rund-1 (RUN domain-containing protein)
- slo-1 (BK channel;Calcium-activated potassium channel slo-1)
- sma-6 (Serine/threonine-protein kinase receptor sma-6)
- snb-1 (Synaptobrevin-1)
- snx-1 (PX domain-containing protein)
- snx-3 (Sorting nexin-3)
- spe-4 (Presenilin spe-4)
- spe-8 (Spermatocyte protein spe-8)
- src-1 (Tyrosine protein-kinase src-1)
- stg-1 (STarGazin (mammalian calcium channel) homolog)
- stg-2 (STarGazin (mammalian calcium channel) homolog)
- sup-1 (Protein SUP-1)
- syd-1 (Rho GTPase-activating protein syd-1)
- syd-2 (Liprin-alpha)
- tax-2 (Cyclic nucleotide-binding domain-containing protein)
- tax-4 (Cyclic nucleotide-gated channel)
- tbc-8 (Rab GTPase-activating protein tbc-8)
- tmd-2 (Tropomodulin)
- unc-101 (AP-1 complex subunit mu-1-I;MHD domain-containing protein)
- unc-116 (Kinesin heavy chain)
- unc-2 (Voltage-dependent calcium channel type A subunit alpha-1)
- unc-36 (Voltage-dependent calcium channel unc-36)
- unc-40 (Netrin receptor unc-40)
- vab-3 (Paired box protein 6 homolog)
- vpr-1 (Major sperm protein)
- vps-35 (Vacuolar protein sorting-associated protein 35)
- ykt-6 (synaptobrevin family protein)

Gene set: transmembrane transport (GO:0055085)
